modest
Homo sapiens, Harmonizome dataset GeneRIF Biological Term Annotations

Set type: biological term
Association: gene-biological term associations from literature-supported statements describing functions of genes
Measurement: association by literature curation

Genes (230):
EIF2AK3, DHDDS, SLC25A14, UCP2, SLC6A4, LRP5, GAB2, PTX3, PNKP, CDCA7L, NPY, GABRA2, UCHL1, EGFR, RNF128, CHRNA5, NTF3, IL17A, ADRB2, GFAP, CEBPA, CHAT, TGFB1, APOB, HTRA1,
DEFB109A, IFITM3, OPRM1, CHRNA4, CYP2D6, SORL1, CORIN, IGFBP3, IL12B, GAD2, MTDH, REL, APOC3, RPA1, ITGB2, MTHFR, PDE4D, APP, MDM2, IRF5, IFITM1, TYK2, KDM1A, NPY2R, ANKK1,
PRNP, COL1A1, UIMC1, FGFR1, TAS1R1, CYBB, MYC, BRCA2, SH3BGRL, CXCL8, ABCG2, TPPP, APLN, HMGCR, ALAD, NOTCH4, VDR, PNPLA1, IL1B, INPP5D, TRPM1, ANKH, PLA2G7, AGER, FSHR,
SNCA, ESR1, KDM4C, VKORC1, NPY1R, LCA5, CYP1A1, ELAVL1, SGK1, DLG5, ABCB1, ALOX5AP, KCNH2, PCSK2, ADH1B, TP53, HAVCR1, MAPK1, BRCA1, LTA, TRAF1, CTLA4, SLC25A27, GSTK1, HTR2C,
CFH, GCH1, COMT, CRP, TNNI3, LRRK2, NOS3, IL23R, LTA4H, LEP, CIITA, GSTT1, SLC6A11, KDM4B, STAG2, MUTYH, GABRG2, XAF1, CALHM1, AKT1, PPARGC1A, PGR, NMBR, KMO, MBD4,
KCNJ11, HIF1A, CD40, IL4R, PTEN, IL22, PCSK5, PCLO, SERPINA3, TPH2, F9, GH1, SPP1, TPT1, H3C14, RBP4, XIAP, LCN2, HESX1, CXCR4, OPTN, GSTO1, MUC6, TNF, GSTO2,
ADH1C, NAT2, GSTM1, F2, IGFALS, RGS4, AGRP, ADIPOQ, TLR4, CCL11, LPA, STAT3, CAV1, NOS1AP, SLC19A3, SOAT1, LMX1B, UBQLN1, RETN, APOA4, MYOC, GHRL, CYP4F2, WT1, LPL,
CFTR, TLR2, ERBB2, FTO, GGT1, WNK4, PROCR, MAPT, TF, DRD2, KDM3A, PLG, PCSK9, ADCY10, FEZ1, WWC1, CYP1B1, L2HGDH, TIMP2, NPPB, IGF1, SLC6A3, SHBG, IKBKB, OCA2,
NMB, ITGB3, IL18, CHEK2, F5, HTR2A, IL10, PSIP1, SOCS3, PCSK1, IL6, IRF4, ACE, ERG, FBXO45, GSTP1, HNF1A, MIF, EDNRA, IFITM2, TREM1, CYP2C9, SCNN1B, FURIN, TM6SF2,
WNK3, DRD5, NPY5R, ALPL, APOE
